negative regulation of very-low-density lipoprotein particle remodeling
Homo sapiens, Harmonizome dataset GO Biological Process Annotations

Any process that decreases the rate, frequency or extent of very-low-density lipoprotein particle remodeling. Very-low-density lipoprotein particle remodeling is the acquisition, loss or modification of a protein or lipid within a very-low-density lipoprotein particle, including the hydrolysis of triglyceride by hepatic lipase or lipoprotein lipase and the subsequent loss of free fatty acid. (Gene Ontology, GO_0010903)

Link: http://amigo.geneontology.org/amigo/term/GO:0010903
Set type: biological process
Association: gene-biological process associations from curated gene annotations
Measurement: association by literature curation

Genes (3):
APOC3, APOA2, APOA1
